BACH1
Homo sapiens, Harmonizome dataset JASPAR Predicted Human Transcription Factor Targets 2025

BTB and CNC homology 1, basic leucine zipper transcription factor 1. This gene encodes a transcription factor that belongs to the cap'n'collar type of basic region leucine zipper factor family (CNC-bZip). The encoded protein contains broad complex, tramtrack, bric-a-brac/poxvirus and zinc finger (BTB/POZ) domains, which is atypical of CNC-bZip family members. These BTB/POZ domains facilitate protein-protein interactions and formation of homo- and/or hetero-oligomers. When this encoded protein forms a heterodimer with MafK, it functions as a repressor of Maf recognition element (MARE) and transcription is repressed. Multiple alternatively spliced transcript variants have been identified for this gene. [provided by RefSeq, May 2009] (NCBI Entrez Gene Database, 571)

Link: https://ncbi.nlm.nih.gov/gene/83990
Set type: transcription factor
Association: target gene-transcription factor associations predicted using known transcription factor binding site motifs
Measurement: association by computational motif search

Genes (1470):
ZKSCAN3, H4C15, GYG2, AKR1C1, H3C7, PRR20E, CD163L1, OR4F17, H2AC11, SRI, FAM25G, SFTPA2, CRIPTO3, ADH7, GLIS3, CHURC1-FNTB, PNKD, OR4F6, EMCN, RGPD3, CRLF2, IQCF1, NANOS3, CDC73, SMARCAL1,
VPS72, CDH19, CDCA4, ASCL4, OR4F15, SERPINA9, ANKFN1, KRTAP6-1, EPAS1, OR2T6, RNASE7, OR2C3, PXDNL, TRIM26, KRTAP2-3, IL33, OR6N1, MAGEL2, CBLN2, RUNX1, TPRX1, HTATIP2, RIMBP2, IL31RA, FAM236C,
RNF212B, CD180, GPR87, TRAPPC8, DHX34, CYB5R2, NAB1, NOC3L, CREB3L4, MRPL37, TMIGD3, TNFSF11, MRPS16, CLCA2, ANKRD20A1, SLAMF7, CTR9, UBAP1L, MMP12, SLC36A2, DKK4, GPR15LG, GTF2IRD1, NR1I3, OR51T1,
POLR1B, LRRC28, REP15, REG3G, STRA6, CTAGE8, KRTAP5-7, NOL6, IL36G, PMPCB, TAAR9, LPXN, LILRB1, ZNF479, OTUB2, DIDO1, C1D, GATB, IL2RB, CAPN2, SLC22A14, FMO3, RASSF6, DEFB131A, YIPF1,
DNPEP, OR4D9, PLAAT1, WFDC9, CD200R1, SUV39H1, OR5D16, ZC3HAV1, HAUS4, XAGE1A, ARSH, PCDHA9, AMPD3, BBC3, FDCSP, CARD16, GRM1, ODAM, EPGN, NDRG4, MPZ, XCL1, MICALL1, OR4D1, SLC38A1,
HTR3A, OR6K6, NLRP4, COPS5, LRRC53, TMPRSS4, LCE2B, KRT40, CNDP2, KCNJ2, TNFSF13B, PPIAL4E, SLC2A9, IL36R, GPR141, TRIM49, TRAK2, TRMT9B, TOMM40, TRIM60, PTGFR, DCAF11, CA5B, P4HA3, APOH,
UGT2B4, SLC39A13-AS1, PMEL, OR14J1, SEMA6D, NBPF19, LBP, KRTAP12-2, NUF2, SOCS4, MYOCOS, ATP7A, PGK2, NEU2, NT5C1B-RDH14, ABCA12, SSBP1, KRTAP21-3, PCNX4, OR9A4, CASP14, MS4A5, SGK3, TRIM6-TRIM34, VN1R2,
LILRB4, SERPINA6, TPRX2, BECN1, SHOX, TFEC, CD101, ZNG1F, KCNV1, F2RL2, CD22, SLAMF9, IAPP, SNTB1, OR51E2, OR51C1, POTEF, GIMAP6, KRTAP5-4, CTAGE9, CTAGE6, L3MBTL3, SPATA31D4, SPATA31D3, SCYGR2,
ZNF485, AFF1, TRMU, GPD2, MMP7, CSF1, CAV2, CD84, GSTM4, GALNT5, ZNF529, PGAP1, ZFAND3, ZNF185, ZFP91, SLC6A18, KRTAP4-8, SCRG1, LCE2D, SYNE2, DUSP28, CFHR5, KRTAP4-5, CABS1, CSDE1,
OR9I1, LINC02268, RTN4, FCRLA, OR8D4, SPRR2D, HLA-DOB, FGF5, ZNF486, ZNF548, HPCA, CLDN2, SRP72, GABRR3, SPX, TMPRSS11D, ZNF138, SEMA4C, DDX18, APOBEC2, MUL1, SLCO2B1, DEUP1, SMR3B, CCDC54,
DEFB131B, BRIP1, KRTAP10-12, CHST11, HLA-E, IL9R, PLEKHF2, KLHL8, UGT3A1, ZNF146, TAAR1, FASLG, AADACL2, RPAP3, AP3S1, TMEM39B, FCRLB, MGP, TMEM273, DMD, COL10A1, FAM110A, VIT, CAPN7, CFAP73,
KLHDC8B, KIF20B, CASP4, GNE, KLHL22, KRTAP5-2, ETDB, SPINK6, MPP4, OR4K5, PMP2, SERTM1, SIAE, TEX50, MMACHC, CAMKK1, LORICRIN, BPIFA1, KRTAP10-7, SCGB1D4, BPY2B, BPY2, KRTAP19-8, CDH10, OR8J3,
ERCC1, RNF141, EMP1, LOC100996750, TMPRSS15, CABIN1, GCC1, OR1J1, TAS2R10, EFCAB13, ODAPH, RPS19BP1, EFCAB10, NTS, IGF1, MSANTD3-TMEFF1, NCAN, DIO2, LY6G6F, LY6G6F-LY6G6D, RBMS2, ZNF83, ZNF662, OR51F2, TTC23,
OR5AR1, RNF223, H3-3A, ZFP37, ATPAF2, CPA6, GDPD2, TREM1, OR10A6, ZNF184, OR13D1, VASN, HSD17B13, PRPS1L1, DEFB116, FHL5, FPGT-TNNI3K, UBXN10, NQO2, SCG5, TF, SERPINB13, PRR5L, ZSCAN21, SOD3,
CHAMP1, MAGEB1, ZNF562, ENAM, SGCD, ING4, IMPACT, MX2, ASMT, FCAR, MPIG6B, OR5P2, KIFAP3, RIC3, TDO2, CCDC183, OR6C76, ANKS4B, ASDURF, LY96, ZNF45, CD80, CHGA, PAAF1, TFG,
DNM3, MYRFL, PLAC8L1, KRTAP20-1, ZNF22, SMIM20, TNS4, GPR149, LRFN5, GABRA2, TRIM77, MRGPRX2, USP17L7, NIPA1, ZBED1, DHRSX, N4BP1, TREML4, DDHD2, ANTXRL, DTNA, EDDM3B, ABCG1, KPNA2, P2RX3,
NOX5, GYPE, SLC45A2, CYLC1, STRADB, LILRA6, LZTS1, LIPH, CHIC1, MGAM, OR4C46, TAAR8, COPS2, MAPRE1, GPHRA, DAPK2, FMO1, OR11H4, TMC3, DEFB104B, IFRD1, TMPRSS7, VN1R5, ZBBX, APOBEC3C,
TMEM31, MRAP2, SPDYE8, MS4A14, RINL, CENPI, ENTREP1, GYPC, GPNMB, SDF2L1, CXCL10, PFKFB2, SEPTIN14, OR5W2, DEFB103A, TCL1A, IFI44L, C4BPB, ARHGEF26, OR14K1, SPPL2C, LGSN, ARHGEF33, MPP7, OR2F1,
CAPN13, SCML1, TPBG, ARL4D, ACSS3, PSKH2, OR7C2, VEPH1, TRPC6, TBC1D3I, SOAT2, OR4N5, HPSE2, SNN, LSG1, PTRH2, DDX60L, SPART, ZNF502, GBA3, TRIM51G, MAPK8, CPED1, LRIT1, SAA2,
CCDC172, ACKR4, STMN2, OR4Q3, TMEM244, CRTAM, RNF133, SMR3A, CMC4, CLEC2A, TNMD, CHURC1, TASOR2, GBP2, TCEAL9, LRRC52, NMS, GPRC5D, VCX, GPR151, NLRP8, OR1E2, DSCAM, CLU, DCSTAMP,
RND3, GABPB2, CDC42SE1, DST, TSPY10, CCDC121, PGK1, RIMS1, SPDYE1, GIMAP4, IL19, N4BP3, TMEM135, SLU7, NMUR2, ERMP1, EXOG, CXCL17, RNF7, DAW1, DGKB, ITPKC, RNPEPL1, SYNPO2L, ACRV1,
LAG3, ZNF235, RGS2, PMCH, TMEM144, PTMS, PI15, KLHL41, UBE2E3, APOBEC1, TRIM55, REELD1, ANGEL1, CLDN18, ITGB1, PRAMEF6, FPR2, VWA5A, PADI4, SEC14L1, LGALS7B, MED28, TBC1D26, OR52B2, SLTM,
FER, CHI3L1, NAA15, KIF5A, SPDL1, USP17L1, FXYD2, SPDYE2, INF2, CEP85L, TRIM75, CCDC198, ZNF585A, CREB5, TRIM43, GPR107, PPDPFL, PBX1, TAS2R39, CFAP65, METAP2, SPDYE2B, SIGLEC11, VGF, TLR4,
IL13RA2, GZMB, CTAGE1, DNAH8, CHMP4B, SBSN, MXD3, PRAMEF26, ZXDB, FERMT1, AMOTL1, KPRP, CCDC73, ARAP3, PFN2, SMARCA2, MRPS18A, OPN3, TACO1, CCL20, CORO7-PAM16, MPG, SAP30, AZIN1, TTPAL,
PLPP6, MSANTD3, TMT1B, LONP1, AGRP, PATE4, GTF2E2, KCTD18, UBA5, PRAMEF11, PRAMEF4, TMEM260, FAM90A1, ZNHIT1, LGALS9C, KRTAP12-1, THUMPD3, SRGAP2, FABP9, CLN8, MSR1, GP6, HYAL4, BTNL2, CD209,
TUBB3, RNF182, ACCSL, NUDT4B, TNK2, GSTO2, MYOM2, ZNF41, EPB41L4A, PP2D1, CHD9NB, KRTAP9-2, C1QTNF9, NLRP1, LGALS12, RNF10, MUC5AC, PRAMEF15, ZSCAN5B, ATAD1, TALDO1, GPC6, FCRL6, OTOL1, SGPP2,
NRXN1, IMMT, PRDM9, CCDC180, CBY2, NPIPA5, SRFBP1, ZNF197, MFAP2, CCL2, PHACTR1, TRIM61, TAFA2, NEK10, FAM236A, NAIF1, ROBO4, AWAT1, OR51E1, DUSP12, OR11H7, ARHGEF2, CTSW, LCE2C, OR4M2B,
KRTAP19-1, BTN3A3, OR2B6, CACNA1D, SLFNL1, TUBG2, HTN3, PSMA6, ARAP2, BMP10, MAPKAP1, ETDC, MAN2B1, WDR83, PIM2, PLAC8, TRIM9, RNF185, ZNF382, ICE1, UBASH3A, MMP1, CNOT6, MTMR11, KLK12,
IL1A, TCF19, CCHCR1, OR8K5, PPIP5K2, GIN1, UBE2B, CDKL3, ADAM28, TRIM5, OR56A3, CIROP, CD109, LMAN2, PADI1, NKIRAS2, GDNF, OR6A2, PRSS37, MRC1, NUDT15, SUCLA2, RRN3, ANK2, DEFB108B,
THAP9, CLEC19A, BBX, CCL7, DCHS1, CCDC27, EIF4B, OSTC, TAGLN2, TGM7, KRTAP4-6, EPHA10, SCGB2A2, OTOA, PCDHGB6, CRACR2A, SLFN14, PSMD12, TXNDC9, ARID1B, IFIT3, OR4K2, GMNC, CCDC32, PIK3CG,
OR6S1, OR9K2, ARHGAP19, PCCB, PDE8B, CHIA, TNFSF14, FUT5, ARF4, PCDHA5, SLC41A3, CNTLN, KLRF2, CCDC12, HTR3E, WDR26, EZHIP, SLITRK5, CRNKL1, SEMA3C, AKR1C2, LASP1NB, CATSPER4, GOSR2, SIRPB1,
APCS, WASH8P, HPX, BCAS1, TAF11L11, IL17F, NME2, EPHB3, NDUFS6, TIE1, LRRC43, ZIM3, NDRG1, SNAP25, MYSM1, OR2B8, PROK2, DUXB, SDCBP2, PCDHB11, ALPL, CLEC18B, RPL17-C18orf32, OR11H1, OR11H12,
BLOC1S2, MID2, PPP2CB, CXXC1, LYPD1, SEMG2, PLP1, NPY5R, ASTL, ATG13, KRTAP4-9, DHX36, RHOJ, TMPRSS11B, PRAMEF10, ABCF1, BCL2A1, SRBD1, NTNG2, SLC8A1, MOGAT1, SERPINB11, OR56B1, TOX2, ORMDL3,
FUBP3, LPL, ZNF416, ZIK1, SPANXD, TCF3, CSTA, MUC22, PYCR3, FBLIM1, FZR1, TTK, PCDHGC5, TMEM205, RAP1A, ASXL1, SCARA5, AIFM2, RGS20, DEFB103B, PCDHGA2, FETUB, TOB1, VPS41, BCO1,
NREP, GORASP1, EYA1, ZNF536, VCP, OR51L1, TACC2, ST18, PRM3, GARIN1B, MAP7D3, USP38, DPY30, SNRPA, ESM1, FKBP15, SLC31A1, TRPC1, SNRNP200, ABCA13, PNLIPRP3, NUDT19, BDKRB1, USP17L22, USP17L20,
PIKFYVE, DLC1, CPA4, OR10R2, CD68, CRHBP, MRPL50, HTN1, TTPA, QSOX1, PTH1R, SRRM5, SLC6A20, SIK2, GRAMD4, NRIP2, UGT1A3, NFKBIE, TCTN1, ZBTB47, CSGALNACT2, TLN1, SSX1, MBL2, GFM2,
IFI44, IRAG2, PCMT1, SMAD4, DRD2, FAM216B, DMAC1, CAMK1G, GCLM, KRTAP9-8, KRTAP9-4, CHRNB1, OR52E2, NEBL, SLC25A21, RAB5B, ZNF136, SNRPB2, IDS, LRTM1, TBC1D3G, CDH15, LGALS3, MYCN, FOLR2,
SHBG, TOGARAM2, METTL14, KRTAP19-5, MGAT5B, OR52A5, TAS2R9, IDO2, KIAA1210, TEX13D, CAPN8, VSIG2, TRAPPC3L, CHCHD2, STXBP1, NIBAN2, ANKRD42, GSDMC, CALM3, TMA7B, SLC26A7, CRNN, SLC13A3, PBOV1, KRTAP13-3,
ZNF765, ZNF800, SPTLC3, REXO2, INTS9, PLIN1, OR8D2, OR14A2, DEFB129, HGD, KRTAP9-7, HLA-DQA1, GRID2, GLT6D1, ULBP3, ODF1, USP17L2, ZNF217, PLD3, MCAT, KCNA2, DCTN6, SAMSN1, ATP13A3, NIPAL1,
PZP, STAP1, PPP2R2B, CCL5, HAL, ZNF705B, H2BC15, MCTS2, PFKP, ZNF212, SPACA5, KRT28, RANBP17, HEATR6, LIN28B, RPS27L, LCN10, CATSPER1, CHCT1, NAPSA, SPDYE18, KDM1B, TPMT, VAMP4, OR1A1,
PTTG2, METTL2A, MYADML2, PSORS1C1, FXYD1, TCOF1, SLC60A2, RCOR3, CEP44, FBXO8, USH1C, PRRT1, COA4, PRPF19, FGB, CLEC7A, KCNJ9, INTS8, COX7A2, EIF1AX, CDCA3, CCL15, SLC46A3, ABHD16A, CLEC1B,
TOR3A, FMC1-LUC7L2, LSP1, SPAG11B, WHR1, SKA1, PYDC2, MANEA, OR4D10, AARD, DAD1, KRT13, SFTA2, SLC36A3, LALBA, SLC16A7, PKIB, SERINC1, MRO, VPS8, MEPE, BAIAP3, LMNTD1, BEST4, CHRNA9,
OR1E1, MRLN, SPRR1A, RAP2C, SLC52A3, IL20, CENATAC, TFAM, ERCC6L2, TRIM64C, TRIM22, MAP4K2, HAVCR2, ITK, ARSF, SULT1E1, PVRIG, MS4A7, OR8B2, C1QTNF2, S100A2, SPATA31G1, THSD1, DUSP13B, CD163,
SLC39A8, PVALB, SLAMF8, FBRSL1, PNPLA8, RAB11A, LGMN, COX7B2, ANKHD1-EIF4EBP3, OMG, PGAP3, ALDH8A1, CAPZA3, PLCZ1, ST6GAL1, SLC27A4, YJU2B, TMEM91, RPRD1A, BHLHE22, SPINK7, BTBD19, EFCAB3, NDUFB9, SLC22A13,
PCMTD2, POLI, MDH1B, FASTKD2, ELMO2, PHF10, BLCAP, HBE1, OR51B5, HBG2, EIF5AL1, SSTR5, CFAP45, CDH17, IGFLR1, DCDC2C, ZFHX4, VCY1B, STIM1, TGFBR1, INPP5D, LRIG3, MAGEB2, CDYL, OR10Z1,
SOSTDC1, TNFAIP6, SCOC, ATP23, OR52A1, COQ8B, PRH1, TAS2R14, NECTIN4, ARMC7, NUP35, SCUBE2, SLC19A1, TM4SF1, SSX7, FAR1, SCN8A, UGT2B15, FPR1, RRP15, GPX2, NOLC1, FFAR4, TRABD2A, GPX5,
SWT1, ANKRD22, TLN2, GUCY1A1, TRAT1, PM20D2, IQCF2, CLCN4, HEPN1, P2RY13, SPDYE16, OBI1, THAP3, FOXD4L5, KBTBD12, CCDC70, KRTAP10-11, ZBTB3, OR2G2, CREB3L3, NLRP10, DCX, BBS2, STX11, DGUOK,
OR52E4, CD300LB, AGFG1, VBP1, NAP1L2, DOP1A, ANXA2, ZNF845, ZAN, R3HDML, DNAJC18, IVL, GARIN1A, FOXRED1, KCNF1, HSFX1, NEU3, SLC2A14, GYS2, CEACAM16, TCP11L2, TSPAN6, KRT72, AHSP, TDRD3,
B4GALT3, OR6P1, ALAS2, ACTBL2, BPIFA3, TAC1, POU2F3, WFDC10B, WFDC12, SAXO6, PCDHB7, PTP4A1, RPUSD2, TRIM40, TTR, RBPJ, IQCJ-SCHIP1, IL32, OSBPL2, SPATA21, GZMA, TBL1XR1, TAS2R13, USP50, PCDHB13,
RNF128, GPR22, TRIM50, FKBP6, MAGEA8, NUB1, DUT-AS1, PELI2, MACC1, MARCHF7, KIR2DS4, NRBP1, OR51G2, ARL14, BMERB1, VPS13A, JAML, KLHL38, ITM2B, DNASE1L3, PIK3C2G, IPO11, CRYGS, APOL3, LGR6,
TMEM81, ARHGEF10, DPEP2, MRPL45, GJD4, VCF1, GLS2, ELOA, CD300E, MORC1, DSPP, YIPF4, SLC4A5, ERP29, CNTNAP4, ZCWPW1, MITD1, MRPL30, LYZL1, GNG8, DYRK1A, OR12D1, ZNF705A, OR4C11, SYCE1L,
SLC6A5, ZNF366, GLIS2, BEST3, TAB2, SLC28A1, DAPP1, BRCA2, SCART1, GKN1, LAMP5, OOSP4A, RBSN, LYG2, THSD4, CEMIP2, CYB5R5, USP25, OR52K1, OR5B17, CCDC15, PLEKHG7, PATE3, KRTAP27-1, EMC1,
MYO1B, LMTK3, KRTAP4-11, FAM209A, MMEL1, ZNF831, GRHPR, SLC22A9, CCL23, FUT1, FGF21, OR2F2, IL38, DUT, AFTPH, GNAT3, PKD1L1, FAM107B, LRTM3, TRIQK, UBE3C, LUM, PCDHB5, SLC39A10, ADRA1B,
F8, TAFAZZIN, ZNRF4, ASB2, MSMP, SEC14L6, CCR6, MIPEP, TET1, MYH15, GNG10, HMGCLL1, ATF7IP2, RHCE, PINX1, FABP4, NAPG, YPEL4, CMSS1, SP8, BAAT, OR4A16, MBOAT4, FBXO25, RHAG,
ANKRD42-DT, ABCA10, KCNK4, CHMP1B, EMB, MCMDC2, ZNF776, PAGE5, TFE3, ATOH8, SFXN1, SIRPG, SLC2A3, ANXA1, F13B, DOK3, HRNR, TYRP1, CLIP4, OR13C2, KRT39, HTR2C, TMEM225B, PLOD2, SULT1C4,
STRIP1, TINAG, TIGAR, VGLL4, OR51Q1, IL13RA1, USP1, CD207, PAGE2, GSPT2, SELL, ANKRD7, HVCN1, SPACA3, ASB17, CDH12, HLA-B, MAGEA11, CER1, OR5T3, LCE1A, KDM4A, GZMH, ABRAXAS1, FAM20C,
TCAP, OR10AG1, GSTA5, MECR, UBTFL1, DYNC1I2, USP19, ZNF24, PCDHGA4, LGALS16, DDI2, OR6C1, GLT8D2, HCFC2, NIF3L1, PPIL3, RGS18, INSL4, WTAP, TCHH, ASIC5, TRO, BMPER, TANGO6, TEX26,
SH3BGRL2, TEAD4, KRTAP4-1, SNRNP48, OR1A2, GID4, CSRP1, MXD1, OR6C3, PSMB5, SLCO1B1, SERTM2, AUNIP, DCAF4L2, SAMD7, MICAL2, ACYP1, KCNMB3, GJB4, PLPP7, EBLN2, CSPP1, NR1I2, GIMD1, TPH2,
GLRA2, TRIM39-RPP21, LIPF, UBE2QL1, DMTF1, ADH1B, ZP4, MLF1, ZNF681, SVOPL, OPN1MW3, ATG101, MYH10, MAT2B, OR4C3, MOBP, VTA1, CSF1R, SLC41A2, MTMR2
